# PMC9170563-12885 2022 9665 MOESM3 ESM.docx-0-Candidata Target Genes Of CEBPB 2 CEBPB

Organism: Homo sapiens
Source: Enrichr library Rummagene transcription factors
Set type: gene sets mined from supplementary tables of open-access papers
Resource: https://rummagene.com/

Genes (190):
PIGM, CPN2, GPR3, UTP4, WFDC11, EIF4A1, CLDN23, CDNF, CDCA2, RECQL5, PPT1, ZNF729, SCO1, PHF12, HCAR3, TMPRSS7, ACTA2, SLC39A7, AP5S1, NUFIP2, NHLH2, TXNRD3, FCGR2C, PNMA3, SLC29A3,
SENP3, MATN4, SP140L, ASPG, AIM2, UBXN1, DUSP1, HEATR9, ZUP1, TTLL1, FNIP2, FCGR2B, COL1A1, MED20, CCNF, TCN2, DOCK5, CLMP, GRK2, HHEX, EXOSC4, ANKRD6, ARHGEF28, BTBD17, MIS12,
XRCC6, SERPINC1, RAB43, IFI30, UROS, COQ9, TALDO1, SEC14L5, KCNK5, TGFBR3, LRRC61, OR2B6, ATOH7, SLC22A7, MAML1, PTPN2, HM13, SNRPE, TOMM6, PSAP, ORM2, FADS1, EPS8L1, ZHX2, BEST1,
SLAMF9, SF3B4, ST7, CZIB, TBC1D5, KXD1, CUL2, INPP4B, SRSF5, GFM1, MYL6B, TRIM14, LYRM9, RPIA, CSNK1D, B9D1, GAR1, LMNB2, PDC, CHEK1, NMNAT1, RAPSN, MMP19, NCKIPSD, VASN,
CATSPER4, TYW2, MST1L, KLF6, MIEN1, IGFALS, PLEK, FRMD8P1, ORM1, DNAAF2, STK36, SP140, AQP3, LFNG, UNC45B, TMEM144, AURKB, IRAK3, ITIH4, CENPU, WDR19, TMEM25, GTF2E2, NRN1L, SMPDL3B,
DRG2, PEF1, TTC24, ANAPC11, IL17RE, NPHS2, METTL13, MPHOSPH9, MRPL35, HSD17B10, CCDC158, COQ8A, TNFSF13B, FRMD8, GOSR1, PPM1F, GNA13, GCC1, OXNAD1, FIP1L1, E4F1, FAM76A, MST1, ALOX12, PROX2,
JMJD6, FCGR2A, CADM3, DIO3, CNOT8, ACAA1, ZNF219, SMAD3, RBP7, GRINA, POLRMT, CCDC86, FAM174A, CYTIP, RUFY1, THUMPD1, HNRNPF, SHD, ZDHHC18, HCAR2, RHOA, PCBP2, DENND6B, RNF20, SPRY4,
SAMD8, MAP3K8, RPS19BP1, CAPZA2, CD302, QTRT2, BBS5, PISD, ENO3, SYNPO2, NAP1L1, TMCC1, GABPB2, EHD1, VPS37C

Study: PMC9170563
